Organism: Gallus gallus
Source: Gene Ontology annotations
Aspect: molecular function
Evidence codes: IEA electronic annotation

Genes annotated directly (1):
- BMPR2: enables, IEA

GO term: activin receptor activity, type II
Combining with activin to initiate a change in cell activity; upon ligand binding, binds to and catalyses the phosphorylation of a type I activin receptor.
Identifier: GO:0016362
Synonyms: type II activin receptor activity
Parent terms: is a activin receptor activity
